Organism: Homo sapiens
Source: Harmonizome dataset HMDB Metabolites of Enzymes
Set type: metabolite
Association: protein-metabolite associations by manual literature curation
Measurement: association by literature curation

Genes (2):
PTGS1, PTGS2

Set: Naproxen
A methoxynaphthalene that is 2-methoxynaphthalene substituted by a carboxy ethyl group at position 6. Naproxen is a non-steroidal anti-inflammatory drug commonly used for the reduction of pain, fever, inflammation and stiffness caused by conditions such as osteoarthritis, kidney stones, rheumatoid arthritis, psoriatic arthritis, gout, ankylosing spondylitis, menstrual cramps, tendinitis, bursitis, and for the treatment of primary dysmenorrhea. It works by inhibiting both the COX-1 and COX-2 enzymes. (Chemical Entities of Biological Interest Ontology, CHEBI_7476)
Link: http://www.hmdb.ca/metabolites/HMDB01923
